Organism: Rattus norvegicus
Source: Gene Ontology annotations
Aspect: biological process
Evidence codes: IDA direct assay; IMP mutant phenotype; ISO sequence orthology; ISS sequence or structural similarity

Genes annotated directly (8):
- Apobec1 (apolipoprotein B mRNA editing enzyme catalytic subunit 1): acts upstream of or within, ISO
- Apoe (apolipoprotein E): acts upstream of or within, ISO
- Ccnc (cyclin C): involved in, IMP PMID:22684109
- Cdk8 (cyclin-dependent kinase 8): involved in, IMP PMID:22684109
- Cidec (cell death-inducing DFFA-like effector c): involved in, ISS; ISO
- Esr1 (estrogen receptor 1): involved in, IDA PMID:23871901
- Mir192 (microRNA 192): acts upstream of, ISO
- Srebf1 (sterol regulatory element binding transcription factor 1): acts upstream of, ISO

Further genes annotated to more specific terms (14):
Plin1, Nr1h4, Mir30c1, Gpld1, Apoc1, Plin5, Sorl1, Pik3cg, Sirt1, Mir30c2, Apoc3, Sik1, Tmx1, Pak4

GO term: negative regulation of triglyceride metabolic process
Any process that decreases the frequency, rate or extent of the chemical reactions and pathways involving triglyceride, any triester of glycerol.
Identifier: GO:0090209
Parent terms: is a negative regulation of lipid metabolic process; is a regulation of triglyceride metabolic process
Regulates: negatively regulates triglyceride metabolic process
Child terms with annotated genes: negative regulation of triglyceride biosynthetic process (6); negative regulation of triglyceride catabolic process (8)
